CD4 T cells, Retina
Mus musculus, singleCellBase

Subtypes: Undifferentiated CD4 T cells
Papers: Comprehensive analysis of a Mouse model of spontaneous uveoretinitis using single-cell RNA sequencing
Tissue: Retina

Markers, PMID 31843893 (8):
Cd69, S1pr1, Il6ra, Cd4, Ccr7, Cd3e, Lef1, Cd44
